Gene list: hsa-miR-1301
Species: Homo sapiens
Database: Harmonizome dataset TargetScan Predicted Conserved microRNA Targets
Description: microRNA 1301. microRNAs (miRNAs) are short (20-24 nt) non-coding RNAs that are involved in post-transcriptional regulation of gene expression in multicellular organisms by affecting both the stability and translation of mRNAs. miRNAs are transcribed by RNA polymerase II as part of capped and polyadenylated primary transcripts (pri-miRNAs) that can be either protein-coding or non-coding. The primary transcript is cleaved by the Drosha ribonuclease III enzyme to produce an approximately 70-nt stem-loop precursor miRNA (pre-miRNA), which is further cleaved by the cytoplasmic Dicer ribonuclease to generate the mature miRNA and antisense miRNA star (miRNA*) products. The mature miRNA is incorporated into a RNA-induced silencing complex (RISC), which recognizes target mRNAs through imperfect base pairing with the miRNA and most commonly results in translational inhibition or destabilization of the target mRNA. The RefSeq represents the predicted microRNA stem-loop. [provided by RefSeq, Sep 2009] (NCBI Entrez Gene Database, 100302246)
Link: http://www.targetscan.org/cgi-bin/targetscan/vert_70/targetscan.cgi?mirg=hsa-miR-1301
Set type: microRNA
Association: target gene-microRNA associations predicted using conserved miRNA seed sequences
Measurement: association by computational motif search

Genes (352):
ZNF181, RBMX, FBXO11, PCBD2, PMEPA1, PALM2AKAP2, CDK13, ANK2, ARL5A, CDK17, MARCKSL1, KIF23, RERE, HOXC4, ANKRD34C, FDX2, OTUD3, FHIP2A, BPIFB2, PHACTR3, PLEKHA7, SLITRK4, MAP4K4, THEM6, PELO,
EYA3, EZH2, LIMA1, RHEB, SFTPB, MAP3K13, IGDCC4, BLMH, CSMD1, DNAJC27, MTF2, A4GNT, FBXO21, UBXN4, PTPRN, KLHL31, SYS1, ALDOB, RHOV, BCL9, CEP19, PRRT4, DROSHA, CADM4, DPP10,
SRXN1, PHF13, PAQR3, B3GAT1, CRELD2, SMG7, NUBPL, SEPTIN11, KIAA1549, YAF2, FRAT1, EDEM1, PHF19, MSI1, TAF9B, CARD10, NIT1, KLHL28, HCN1, CAPN1, SLCO3A1, EFCAB14, ATP2B1, RFX1, KMT2D,
KLHL2, TOMM70, MDGA1, ARL15, ZNF827, CALM3, RICTOR, PDIA3, HMBOX1, CACYBP, FGD4, NFAT5, RAB1A, WAC, HSPA12A, PLAG1, IKZF2, SEMA6C, ZBTB18, NPR3, NAAA, UVRAG, DLGAP4, KCNAB1, DNMT3B,
SRP19, DNAJA3, STK38L, AMOT, OLA1, TSHZ3, ATF7, CD93, NR2C2, SLC35D1, CADM3, HNRNPA3, ZMYND11, FOXP4, GXYLT1, NRAS, SNX2, RPS6KB1, USP31, HSPA9, SIRPB2, MICOS10-NBL1, HOOK3, PAIP1, G3BP2,
NBL1, RPS6KA6, EIF5, BEND6, NOL4, STAT3, MAP3K4, ATP8A1, CCDC140, CECR2, HIPK3, RBMS2, GPD2, CHRDL1, EGLN2, SEPTIN6, FOXP2, PDCD10, SLC25A12, EGFLAM, BCLAF3, PIK3R1, ENTREP3, ZC3H6, VPS26B,
C6orf62, FNDC5, KPNA3, ZFPM2, TMEM266, NAPA, RIMBP2, CLASP2, NFIB, SLC17A7, PGAM1, TCF4, SATB2, UBE2N, IMPDH1, TMSB10, OSBPL6, RIC8B, MARCHF3, DAG1, NEGR1, PPP1R10, MVB12B, HECW1, TMEM132E-DT,
ZNF410, GALNT7, UBE2V2, UBE2G1, PAQR9, RTP1, PPIP5K2, WDR20, DYRK2, CDH2, SLC9A9, RBM3, DIPK2B, PURB, SH3BP4, ZSWIM6, PHF24, MSTO1, RNF38, MAFG, FOXJ3, SCAMP2, HIC2, GSK3B, RASSF8,
SYT6, ARHGEF12, KIF5A, MBNL1, GPAT4, PRKCE, STARD9, SGMS2, FNBP1, ANK3, TLE4, HOXD10, DCC, ST3GAL3, ACVR2B, FUT2, SMG1, SLC41A1, ACIN1, AQP9, DCX, TPD52, DUSP9, ADCYAP1, CPEB3,
NCAN, STRN, BORCS7, SBNO1, SNX27, ARID1A, SHROOM4, FAM117B, KLHL15, REST, DPYSL5, SLC5A1, TMOD1, PDSS2, MXD4, PATJ, ATP13A3, TNRC6B, MYO18A, KMT2A, MRTFB, DHX33, CAMKK2, PHF21A, TSTD2,
FKBP1A, ZNF48, PLXNA2, TBL1XR1, RIMS2, SMCHD1, AGFG1, SLC10A2, ITGA5, HRH1, EEIG2, NACC1, CRELD1, FAM135B, LINC02898, APBB2, IDE, C6orf89, ARID3B, CDK6, PAPPA, LCOR, RETREG2, ZFP14, RAD9A,
ROBO2, ZNF507, GSPT1, RELT, EPB41L1, OPHN1, L1CAM, SSH2, TNFAIP8L2-SCNM1, GTPBP2, SIX4, SCNM1, ZC3H12B, BACH2, RASSF5, EIF4EBP2, RIMS1, CUEDC1, ATXN1L, COLGALT1, TYW5, BBC3, CAPN6, PHF20, ZDHHC20,
IMPG2, BCAT1, FOXK2, TMEM184B, MBD1, CIT, MAPKBP1, CELF2, MTF1, SMPD3, CLEC16A, NAT9, KCNJ12, RUNX1T1, REEP2, TULP4, E2F3, SRCIN1, NAA60, SPRY3, PAQR5, PCARE, VDR, PDE4D, KLHL18,
ELAVL3, IGF2BP1, FUT9, KCNA6, DICER1, SP1, SPTB, HIPK2, RIMKLA, LIN7C, CMTM4, PLEKHM3, POU2F1, SHISA6, HPCAL4, PEG10, RBM33, BAHD1, N4BP2, ILDR2, MSRB3, SLC24A4, CREBZF, INKA2, WDTC1,
NPTX1, MTHFR
